Disease: congenital myasthenic syndrome 4B
Species: Caenorhabditis elegans
Database: Alliance of Genome Resources disease annotations
Description: A congenital myasthenic syndrome characterized by autosomal recessive inheritance of postsynaptic neuromuscular junction defects, early-onset progressive muscle weakness, and kinetic abnormalities of the AChR channel that has material basis in homozygous or compound heterozygous mutation in the CHRNE gene on chromosome 17p13.
Identifier: DOID:0110677
Synonyms: CMS4B; congenital myasthenic syndrome 4B, fast-channel
Parent terms: is a autosomal recessive disease; is a Congenital Myasthenic Syndrome, Fast-Channel; is a congenital myasthenic syndrome 4
Evidence codes: IEA electronic annotation

Associated genes (1):
- acr-3 (Acetylcholine receptor subunit beta-type acr-3): implicated via orthology, IEA based on CHRNE (Hsa)
